PPFIA3-related neurodevelopmental disorder
Homo sapiens, GenCC gene-disease validity submissions

Identifier: MONDO:1040014

Genes (1):
- PPFIA3 (PPFI scaffold protein A3): moderate (autosomal dominant, G2P) PMID:38181735; strong (autosomal dominant, PanelApp Australia) PMID:38723631
